binucleate monoseptate cell, with angled septum
Schizosaccharomyces pombe, PomBase single-locus phenotype annotations

A cell morphology phenotype observed in the vegetative growth phase of the life cycle in which a cell has two nuclei and one septum, and in which the septum is located between the two nuclei but is not perpendicular to the long axis of the cell.

Identifier: FYPO:0002156
Synonyms: binucleate monoseptate cell, with angled septum, during vegetative growth
Parent terms: is a binucleate vegetative cell; is a misoriented septum during vegetative growth

Genes whose perturbation gives this phenotype (2):
- sid1 (PAK-like GC kinase Sid1): sid1-1 (unknown, Not assayed or wild type, microscopy) PMID:11271422
- mid1 (anillin-related medial ring protein Mid1): mid1-366 (amino_acid_mutation, Not assayed or wild type, microscopy) PMID:8834798
